Phenotype: vegetative growth: normal rate (part 3 of 5)
Species: Candida albicans SC5314
Database: Candida Genome Database phenotype annotations
Description: Growth under standard culture conditions (liquid or solid media).

Genes whose perturbation gives this phenotype, continued:
- CAALFM_CR03640CA: null, homozygous diploid, systematic mutation set, liquid synthetic complete medium PMID:20543849
- CAALFM_CR03700CA: repressible, homozygous diploid, large-scale survey, under repressive conditions PMID:34764269
- CAALFM_CR03780CA: null, homozygous diploid, systematic mutation set, liquid synthetic complete medium PMID:20543849
- CAALFM_CR03950WA: repressible, homozygous diploid, large-scale survey, under repressive conditions PMID:34764269
- CAALFM_CR04330WA: repressible, homozygous diploid, large-scale survey, under repressive conditions PMID:34764269
- CAALFM_CR04390CA: null, homozygous diploid, systematic mutation set, liquid synthetic complete medium PMID:20543849
- CAALFM_CR04490CA: null, homozygous diploid, systematic mutation set, liquid synthetic complete medium PMID:20543849
- CAALFM_CR04730WA (uncharacterized protein): null, homozygous diploid, systematic mutation set, liquid synthetic complete medium PMID:20543849
- CAALFM_CR05030WA: null, homozygous diploid, systematic mutation set, liquid synthetic complete medium PMID:20543849
- CAALFM_CR05130CA: null, homozygous diploid, systematic mutation set, liquid synthetic complete medium PMID:20543849
- CAALFM_CR05210WA (uncharacterized protein): null, homozygous diploid, systematic mutation set, liquid synthetic complete medium PMID:20543849
- CAALFM_CR05540CA: null, homozygous diploid, systematic mutation set, liquid synthetic complete medium PMID:20543849; repressible, homozygous diploid, large-scale survey, under repressive conditions PMID:34764269
- CAALFM_CR05750WA: null, homozygous diploid, systematic mutation set, liquid synthetic complete medium PMID:20543849
- CAALFM_CR05910WA: repressible, homozygous diploid, large-scale survey, under repressive conditions PMID:34764269
- CAALFM_CR06040WA: null, homozygous diploid, systematic mutation set, liquid synthetic complete medium PMID:20543849
- CAALFM_CR06100CA: null, homozygous diploid, systematic mutation set, liquid synthetic complete medium PMID:20543849
- CAALFM_CR06230WA: null, homozygous diploid, systematic mutation set, liquid synthetic complete medium PMID:20543849
- CAALFM_CR06260WA: null, homozygous diploid, systematic mutation set, liquid synthetic complete medium PMID:20543849
- CAALFM_CR06310WA (uncharacterized protein): null, homozygous diploid, systematic mutation set, liquid synthetic complete medium PMID:20543849
- CAALFM_CR06500CA: null, homozygous diploid, systematic mutation set, liquid synthetic complete medium PMID:20543849
- CAALFM_CR06520CA: repressible, homozygous diploid, large-scale survey, under repressive conditions PMID:34764269
- CAALFM_CR07140CA: repressible, homozygous diploid, large-scale survey, under repressive conditions PMID:34764269
- CAALFM_CR07250CA: null, homozygous diploid, systematic mutation set, liquid synthetic complete medium PMID:20543849
- CAALFM_CR07350WA: repressible, homozygous diploid, large-scale survey, under repressive conditions PMID:34764269
- CAALFM_CR08170CA: repressible, homozygous diploid, large-scale survey, under repressive conditions PMID:34764269
- CAALFM_CR08190WA: repressible, homozygous diploid, large-scale survey, under repressive conditions PMID:34764269
- CAALFM_CR08430WA: null, homozygous diploid, systematic mutation set, liquid synthetic complete medium PMID:20543849
- CAALFM_CR08470WA: repressible, homozygous diploid, large-scale survey, under repressive conditions PMID:34764269
- CAALFM_CR08500WA: repressible, homozygous diploid, large-scale survey, under repressive conditions PMID:34764269
- CAALFM_CR08710WA: repressible, homozygous diploid, large-scale survey, under repressive conditions PMID:34764269
- CAALFM_CR08720WA: null, homozygous diploid, systematic mutation set, liquid synthetic complete medium PMID:20543849
- CAALFM_CR08880CA: repressible, homozygous diploid, large-scale survey, under repressive conditions PMID:34764269
- CAALFM_CR08920WA: null, homozygous diploid, systematic mutation set, liquid synthetic complete medium PMID:20543849
- CAALFM_CR08980CA: repressible, homozygous diploid, large-scale survey, under repressive conditions PMID:34764269
- CAALFM_CR09010CA: repressible, homozygous diploid, large-scale survey, under repressive conditions PMID:34764269
- CAALFM_CR09070CA: null, homozygous diploid, systematic mutation set, liquid synthetic complete medium PMID:20543849
- CAALFM_CR09090CA: null, homozygous diploid, systematic mutation set, liquid synthetic complete medium PMID:20543849
- CAALFM_CR09140CA: null, homozygous diploid, systematic mutation set, liquid synthetic complete medium PMID:20543849
- CAALFM_CR09190CA: repressible, homozygous diploid, large-scale survey, under repressive conditions PMID:34764269
- CAALFM_CR09330CA: repressible, homozygous diploid, large-scale survey, under repressive conditions PMID:34764269; null, homozygous diploid, systematic mutation set, liquid synthetic complete medium PMID:20543849
- CAALFM_CR09350CA: null, homozygous diploid, systematic mutation set, liquid synthetic complete medium PMID:20543849
- CAALFM_CR09560CA (uncharacterized protein): null, homozygous diploid, systematic mutation set, liquid synthetic complete medium PMID:20543849
- CAALFM_CR09700WA: null, homozygous diploid, systematic mutation set, liquid synthetic complete medium PMID:20543849
- CAALFM_CR09830WA: null, homozygous diploid, systematic mutation set, liquid synthetic complete medium PMID:20543849
- CAALFM_CR09990WA: null, homozygous diploid, systematic mutation set, liquid synthetic complete medium PMID:20543849
- CAALFM_CR10020CA: repressible, homozygous diploid, large-scale survey, under repressive conditions PMID:34764269
- CAALFM_CR10380CA: repressible, homozygous diploid, large-scale survey, under repressive conditions PMID:34764269
- CAALFM_CR10750CA: repressible, homozygous diploid, large-scale survey, under repressive conditions PMID:34764269
- CAALFM_CR10760CA: repressible, homozygous diploid, large-scale survey, under repressive conditions PMID:34764269
- CAALFM_CR10810CA: repressible, homozygous diploid, large-scale survey, under repressive conditions PMID:34764269
- CAG1: null, homozygous diploid, systematic mutation set, liquid synthetic complete medium PMID:20543849
- CAP1 (DNA-binding transcription factor): null, homozygous diploid, systematic mutation set, liquid synthetic complete medium PMID:20543849; repressible, homozygous diploid, large-scale survey, under repressive conditions PMID:34764269
- CAS1: repressible, homozygous diploid, large-scale survey, under repressive conditions PMID:34764269
- CAS4: repressible, homozygous diploid, large-scale survey, under repressive conditions PMID:34764269
- CAS5: null, homozygous diploid, systematic mutation set, liquid synthetic complete medium PMID:20543849
- CCC1: null, homozygous diploid, systematic mutation set, liquid synthetic complete medium PMID:20543849
- CCN1: null, homozygous diploid, systematic mutation set, liquid synthetic complete medium PMID:20543849
- CDA2: null, homozygous diploid, systematic mutation set, liquid synthetic complete medium PMID:20543849
- CDC10: null, homozygous diploid, systematic mutation set, liquid synthetic complete medium PMID:20543849
- CDC13: repressible, homozygous diploid, large-scale survey, under repressive conditions PMID:34764269
- CDC19: null, homozygous diploid, systematic mutation set, liquid synthetic complete medium PMID:20543849
- CDC21: repressible, homozygous diploid, large-scale survey, under repressive conditions PMID:34764269
- CDC27: repressible, homozygous diploid, large-scale survey, under repressive conditions PMID:34764269
- CDC37: repressible, homozygous diploid, large-scale survey, under repressive conditions PMID:34764269
- CDG1: null, homozygous diploid, systematic mutation set, liquid synthetic complete medium PMID:20543849
- CDR2: repressible, homozygous diploid, large-scale survey, under repressive conditions PMID:34764269
- CEK1: null, homozygous diploid, systematic mutation set, liquid synthetic complete medium PMID:20543849; null, homozygous diploid, classical genetics, liquid YPD PMID:9596738
- CEK2 (Cek2p): null, homozygous diploid, systematic mutation set, liquid synthetic complete medium PMID:20543849; repressible, homozygous diploid, large-scale survey, under repressive conditions PMID:34764269
- CFL1: repressible, homozygous diploid, large-scale survey, under repressive conditions PMID:34764269
- CFL11: null, homozygous diploid, systematic mutation set, liquid synthetic complete medium PMID:20543849
- CFL2 (Cfl2p): null, homozygous diploid, systematic mutation set, liquid synthetic complete medium PMID:20543849
- CHK1: null, homozygous diploid, systematic mutation set, liquid synthetic complete medium PMID:20543849
- CHR1: repressible, homozygous diploid, large-scale survey, under repressive conditions PMID:34764269
- CHS4: null, homozygous diploid, systematic mutation set, liquid synthetic complete medium PMID:20543849
- CHS5: null, homozygous diploid, systematic mutation set, liquid synthetic complete medium PMID:20543849
- CHS7 (Chs7p): null, homozygous diploid, systematic mutation set, liquid synthetic complete medium PMID:20543849
- CHT2 (GPI-linked chitinase CHT2): null, homozygous diploid, systematic mutation set, liquid synthetic complete medium PMID:20543849
- CHT4: null, homozygous diploid, systematic mutation set, liquid synthetic complete medium PMID:20543849
- CIP1 (Cip1p): null, homozygous diploid, systematic mutation set, liquid synthetic complete medium PMID:20543849
- CIS2: null, homozygous diploid, systematic mutation set, liquid synthetic complete medium PMID:20543849
- CIS301: repressible, homozygous diploid, large-scale survey, under repressive conditions PMID:34764269; null, homozygous diploid, systematic mutation set, liquid synthetic complete medium PMID:20543849
- CKA1: repressible, homozygous diploid, large-scale survey, under repressive conditions PMID:34764269
- CKA2: repressible, homozygous diploid, large-scale survey, under repressive conditions PMID:34764269
- CKB1: repressible, homozygous diploid, large-scale survey, under repressive conditions PMID:34764269
- CLA4: repressible, homozygous diploid, large-scale survey, under repressive conditions PMID:34764269
- CLB4: repressible, homozygous diploid, large-scale survey, under repressive conditions PMID:34764269
- CLG1: repressible, homozygous diploid, large-scale survey, under repressive conditions PMID:34764269
- CMK1: repressible, homozygous diploid, large-scale survey, under repressive conditions PMID:34764269
- CMK2: repressible, homozygous diploid, large-scale survey, under repressive conditions PMID:34764269; null, homozygous diploid, systematic mutation set, liquid synthetic complete medium PMID:20543849
- CMP1 (calcineurin catalytic subunit A): repressible, homozygous diploid, large-scale survey, under repressive conditions PMID:34764269
- CNB1: repressible, homozygous diploid, large-scale survey, under repressive conditions PMID:34764269
- CNT: null, homozygous diploid, systematic mutation set, liquid synthetic complete medium PMID:20543849
- COG4: repressible, homozygous diploid, large-scale survey, under repressive conditions PMID:34764269
- COX5: repressible, homozygous diploid, large-scale survey, under repressive conditions PMID:34764269
- CPH1: null, homozygous diploid, systematic mutation set, liquid synthetic complete medium PMID:20543849
- CPH2: null, homozygous diploid, systematic mutation set, liquid synthetic complete medium PMID:20543849
- CPP1: null, homozygous diploid, systematic mutation set, liquid synthetic complete medium PMID:20543849
- CRH12: null, homozygous diploid, systematic mutation set, liquid synthetic complete medium PMID:20543849
- CRK1: repressible, homozygous diploid, large-scale survey, under repressive conditions PMID:34764269
- CRL1: null, homozygous diploid, systematic mutation set, liquid synthetic complete medium PMID:20543849
- CRZ1: null, homozygous diploid, systematic mutation set, liquid synthetic complete medium PMID:20543849
- CSA1: null, homozygous diploid, systematic mutation set, liquid synthetic complete medium PMID:20543849; repressible, homozygous diploid, large-scale survey, under repressive conditions PMID:34764269
- CSA2: null, homozygous diploid, systematic mutation set, liquid synthetic complete medium PMID:20543849
- CSK1: null, homozygous diploid, systematic mutation set, liquid synthetic complete medium PMID:20543849; repressible, homozygous diploid, large-scale survey, under repressive conditions PMID:34764269
- CSM1: repressible, homozygous diploid, large-scale survey, under repressive conditions PMID:34764269
- CSR1 (Csr1p): repressible, homozygous diploid, large-scale survey, under repressive conditions PMID:34764269; null, homozygous diploid, systematic mutation set, liquid synthetic complete medium PMID:20543849
- CST20: null, homozygous diploid, systematic mutation set, liquid synthetic complete medium PMID:20543849
- CSU57: repressible, homozygous diploid, large-scale survey, under repressive conditions PMID:34764269
- CTA1: repressible, homozygous diploid, large-scale survey, under repressive conditions PMID:34764269
- CTA4: null, homozygous diploid, systematic mutation set, liquid synthetic complete medium PMID:20543849; repressible, homozygous diploid, large-scale survey, under repressive conditions PMID:34764269
- CTA6: repressible, homozygous diploid, large-scale survey, under repressive conditions PMID:34764269
- CTA9 (Cta9p): null, homozygous diploid, systematic mutation set, liquid synthetic complete medium PMID:20543849
- CTF1: repressible, homozygous diploid, large-scale survey, under repressive conditions PMID:34764269
- CTK1: repressible, homozygous diploid, large-scale survey, under repressive conditions PMID:34764269
- CTR1: repressible, homozygous diploid, large-scale survey, under repressive conditions PMID:34764269
- CTR2: null, homozygous diploid, systematic mutation set, liquid synthetic complete medium PMID:20543849
- CUP2: null, homozygous diploid, systematic mutation set, liquid synthetic complete medium PMID:20543849; repressible, homozygous diploid, large-scale survey, under repressive conditions PMID:34764269
- CUP9: repressible, homozygous diploid, large-scale survey, under repressive conditions PMID:34764269; null, homozygous diploid, systematic mutation set, liquid synthetic complete medium PMID:20543849
- CWC25: repressible, homozygous diploid, large-scale survey, under repressive conditions PMID:34764269
- CWH43: repressible, homozygous diploid, large-scale survey, under repressive conditions PMID:34764269
- CYB5: null, homozygous diploid, systematic mutation set, liquid synthetic complete medium PMID:20543849
- CYC3 (holocytochrome c synthase): repressible, homozygous diploid, large-scale survey, under repressive conditions PMID:34764269
- CYM1: repressible, homozygous diploid, large-scale survey, under repressive conditions PMID:34764269
- CZF1: repressible, homozygous diploid, large-scale survey, under repressive conditions PMID:34764269
- DAC1: null, homozygous diploid, systematic mutation set, liquid synthetic complete medium PMID:20543849
- DAG7 (Dag7p): null, homozygous diploid, systematic mutation set, liquid synthetic complete medium PMID:20543849
- DBF2: repressible, homozygous diploid, large-scale survey, under repressive conditions PMID:34764269
- DCK1: null, homozygous diploid, systematic mutation set, liquid synthetic complete medium PMID:20543849
- DCK2: null, homozygous diploid, systematic mutation set, liquid synthetic complete medium PMID:20543849
- DDC1 (Ddc1p): repressible, homozygous diploid, large-scale survey, under repressive conditions PMID:34764269
- DDI1: repressible, homozygous diploid, large-scale survey, under repressive conditions PMID:34764269
- DEP1: repressible, homozygous diploid, large-scale survey, under repressive conditions PMID:34764269
- DES1: repressible, homozygous diploid, large-scale survey, under repressive conditions PMID:34764269
- DFG10: null, homozygous diploid, systematic mutation set, liquid synthetic complete medium PMID:20543849
- DFG5: null, homozygous diploid, systematic mutation set, liquid synthetic complete medium PMID:20543849
- DNF2: repressible, homozygous diploid, large-scale survey, under repressive conditions PMID:34764269
- DOA10: repressible, homozygous diploid, large-scale survey, under repressive conditions PMID:34764269
- DOA4: repressible, homozygous diploid, large-scale survey, under repressive conditions PMID:34764269
- DOM34: repressible, homozygous diploid, large-scale survey, under repressive conditions PMID:34764269
- DOT4: repressible, homozygous diploid, large-scale survey, under repressive conditions PMID:34764269
- DOT6: repressible, homozygous diploid, large-scale survey, under repressive conditions PMID:34764269
- DPB4: repressible, homozygous diploid, large-scale survey, under repressive conditions PMID:34764269
- DPH5: repressible, homozygous diploid, large-scale survey, under repressive conditions PMID:34764269
- DRG1: repressible, homozygous diploid, large-scale survey, under repressive conditions PMID:34764269
- DRS2: repressible, homozygous diploid, large-scale survey, under repressive conditions PMID:34764269
- DSL1: repressible, homozygous diploid, large-scale survey, under repressive conditions PMID:34764269
- DUN1: null, homozygous diploid, systematic mutation set, liquid synthetic complete medium PMID:20543849; repressible, homozygous diploid, large-scale survey, under repressive conditions PMID:34764269
- DUR35: null, homozygous diploid, systematic mutation set, liquid synthetic complete medium PMID:20543849
- DYN1: repressible, homozygous diploid, large-scale survey, under repressive conditions PMID:34764269
- EAF7: repressible, homozygous diploid, large-scale survey, under repressive conditions PMID:34764269
- EAP1: null, homozygous diploid, systematic mutation set, liquid synthetic complete medium PMID:20543849
- ECE1: null, homozygous diploid, systematic mutation set, liquid synthetic complete medium PMID:20543849
- ECM1: repressible, homozygous diploid, large-scale survey, under repressive conditions PMID:34764269
- ECM14: null, homozygous diploid, systematic mutation set, liquid synthetic complete medium PMID:20543849
- ECM15 (Ecm15p): repressible, homozygous diploid, large-scale survey, under repressive conditions PMID:34764269
- ECM33: repressible, homozygous diploid, large-scale survey, under repressive conditions PMID:34764269
- ECM4: null, homozygous diploid, systematic mutation set, liquid synthetic complete medium PMID:20543849
- ECM7 (Ecm7p): null, homozygous diploid, systematic mutation set, liquid synthetic complete medium PMID:20543849; repressible, homozygous diploid, large-scale survey, under repressive conditions PMID:34764269
- EFB1: repressible, homozygous diploid, large-scale survey, under repressive conditions PMID:34764269
- EHD3: null, homozygous diploid, systematic mutation set, liquid synthetic complete medium PMID:20543849
- EHT1: repressible, homozygous diploid, large-scale survey, under repressive conditions PMID:34764269
- ELA1: repressible, homozygous diploid, large-scale survey, under repressive conditions PMID:34764269
- ELM1: repressible, homozygous diploid, large-scale survey, under repressive conditions PMID:34764269
- ELP3: repressible, homozygous diploid, large-scale survey, under repressive conditions PMID:34764269
- EMP24 (Emp24p): null, homozygous diploid, systematic mutation set, liquid synthetic complete medium PMID:20543849
- EMP46: null, homozygous diploid, systematic mutation set, liquid synthetic complete medium PMID:20543849
- ENA21: null, homozygous diploid, systematic mutation set, liquid synthetic complete medium PMID:20543849
- ENG1: null, homozygous diploid, systematic mutation set, liquid synthetic complete medium PMID:20543849
- ENV7: repressible, homozygous diploid, large-scale survey, under repressive conditions PMID:34764269
- ERG5 (C-22 sterol desaturase): null, homozygous diploid, systematic mutation set, liquid synthetic complete medium PMID:20543849
- ERI1: repressible, homozygous diploid, large-scale survey, under repressive conditions PMID:34764269
- ESC4: null, homozygous diploid, systematic mutation set, liquid synthetic complete medium PMID:20543849
- EVP1: null, homozygous diploid, systematic mutation set, liquid synthetic complete medium PMID:20543849
- EXG2: null, homozygous diploid, systematic mutation set, liquid synthetic complete medium PMID:20543849
- FAD2: null, homozygous diploid, systematic mutation set, liquid synthetic complete medium PMID:20543849
- FAD3: null, homozygous diploid, systematic mutation set, liquid synthetic complete medium PMID:20543849
- FAR1: null, homozygous diploid, systematic mutation set, liquid synthetic complete medium PMID:20543849
- FAV3: null, homozygous diploid, systematic mutation set, liquid synthetic complete medium PMID:20543849; repressible, homozygous diploid, large-scale survey, under repressive conditions PMID:34764269
- FCR1: repressible, homozygous diploid, large-scale survey, under repressive conditions PMID:34764269; null, homozygous diploid, systematic mutation set, liquid synthetic complete medium PMID:20543849
- FCR3: repressible, homozygous diploid, large-scale survey, under repressive conditions PMID:34764269
- FET31: null, homozygous diploid, systematic mutation set, liquid synthetic complete medium PMID:20543849
- FET99: null, homozygous diploid, systematic mutation set, liquid synthetic complete medium PMID:20543849
- FGR10: null, homozygous diploid, systematic mutation set, liquid synthetic complete medium PMID:20543849
- FGR15: repressible, homozygous diploid, large-scale survey, under repressive conditions PMID:34764269
- FGR17: null, homozygous diploid, systematic mutation set, liquid synthetic complete medium PMID:20543849
- FGR18: repressible, homozygous diploid, large-scale survey, under repressive conditions PMID:34764269
- FGR2: null, homozygous diploid, systematic mutation set, liquid synthetic complete medium PMID:20543849
- FGR22: null, homozygous diploid, systematic mutation set, liquid synthetic complete medium PMID:20543849
- FGR23: repressible, homozygous diploid, large-scale survey, under repressive conditions PMID:34764269
- FGR27: null, homozygous diploid, systematic mutation set, liquid synthetic complete medium PMID:20543849
- FGR3: repressible, homozygous diploid, large-scale survey, under repressive conditions PMID:34764269; null, homozygous diploid, systematic mutation set, liquid synthetic complete medium PMID:20543849
- FGR51: null, homozygous diploid, systematic mutation set, liquid synthetic complete medium PMID:20543849
- FIG1: null, homozygous diploid, systematic mutation set, liquid synthetic complete medium PMID:20543849
- FLO8: repressible, homozygous diploid, large-scale survey, under repressive conditions PMID:34764269
- FLO9: null, homozygous diploid, systematic mutation set, liquid synthetic complete medium PMID:20543849
- FMO2: null, homozygous diploid, systematic mutation set, liquid synthetic complete medium PMID:20543849
- FMP27: null, homozygous diploid, systematic mutation set, liquid synthetic complete medium PMID:20543849
- FMT1 (methionyl-tRNA formyltransferase): repressible, homozygous diploid, large-scale survey, under repressive conditions PMID:34764269
- FPG1: null, homozygous diploid, systematic mutation set, liquid synthetic complete medium PMID:20543849
- FPK1: repressible, homozygous diploid, large-scale survey, under repressive conditions PMID:34764269
- FRE3: null, homozygous diploid, systematic mutation set, liquid synthetic complete medium PMID:20543849
- FRP1: null, homozygous diploid, systematic mutation set, liquid synthetic complete medium PMID:20543849
- FRP2: null, homozygous diploid, systematic mutation set, liquid synthetic complete medium PMID:20543849
- FTR1 (high-affinity iron permease): null, homozygous diploid, classical genetics, solid YPG medium PMID:18503007
- FUM11: repressible, homozygous diploid, large-scale survey, under repressive conditions PMID:34764269
- FUN31: repressible, homozygous diploid, large-scale survey, under repressive conditions PMID:34764269
- FYV5: repressible, homozygous diploid, large-scale survey, under repressive conditions PMID:34764269
- GAC2: repressible, homozygous diploid, large-scale survey, under repressive conditions PMID:34764269
- GAL1: repressible, homozygous diploid, large-scale survey, under repressive conditions PMID:34764269
- GAL4: null, homozygous diploid, systematic mutation set, liquid synthetic complete medium PMID:20543849
- GAT1: null, homozygous diploid, classical genetics, 100% serum PMID:14617156
- GBU1: repressible, homozygous diploid, large-scale survey, under repressive conditions PMID:34764269; null, homozygous diploid, systematic mutation set, liquid synthetic complete medium PMID:20543849
- GCF1: repressible, homozygous diploid, large-scale survey, under repressive conditions PMID:34764269
- GDE1: null, homozygous diploid, systematic mutation set, liquid synthetic complete medium PMID:20543849
- GDT1: null, homozygous diploid, systematic mutation set, liquid synthetic complete medium PMID:20543849
- GEM1: repressible, homozygous diploid, large-scale survey, under repressive conditions PMID:34764269
- GIM5: repressible, homozygous diploid, large-scale survey, under repressive conditions PMID:34764269
- GIN4 (protein kinase): repressible, homozygous diploid, large-scale survey, under repressive conditions PMID:34764269
- GIS2 (mRNA-binding translational activator): null, homozygous diploid, systematic mutation set, liquid synthetic complete medium PMID:20543849
- GLN3: null, homozygous diploid, systematic mutation set, liquid synthetic complete medium PMID:20543849
- GLO3: null, homozygous diploid, systematic mutation set, liquid synthetic complete medium PMID:20543849
- GPA2: repressible, homozygous diploid, large-scale survey, under repressive conditions PMID:34764269; null, homozygous diploid, systematic mutation set, liquid synthetic complete medium PMID:20543849
- GPD2: null, homozygous diploid, systematic mutation set, liquid synthetic complete medium PMID:20543849
- GPI15: repressible, homozygous diploid, large-scale survey, under repressive conditions PMID:34764269
- GPI7: repressible, homozygous diploid, large-scale survey, under repressive conditions PMID:34764269
- GRR1: repressible, homozygous diploid, large-scale survey, under repressive conditions PMID:34764269
- GRX7: repressible, homozygous diploid, large-scale survey, under repressive conditions PMID:34764269
- GTR1: repressible, homozygous diploid, large-scale survey, under repressive conditions PMID:34764269
- GYP1: null, homozygous diploid, systematic mutation set, liquid synthetic complete medium PMID:20543849
- GZF3: null, homozygous diploid, systematic mutation set, liquid synthetic complete medium PMID:20543849
- HAK1: null, homozygous diploid, systematic mutation set, liquid synthetic complete medium PMID:20543849
- HAM1: repressible, homozygous diploid, large-scale survey, under repressive conditions PMID:34764269
- HAP41: null, homozygous diploid, classical genetics, solid YPG medium PMID:18503007
- HAP43: null, homozygous diploid, classical genetics, solid YPG medium PMID:18503007
- HAP5: null, homozygous diploid, classical genetics, solid YPG medium PMID:18503007
- HAT1: repressible, homozygous diploid, large-scale survey, under repressive conditions PMID:34764269
- HCH1: null, homozygous diploid, systematic mutation set, liquid synthetic complete medium PMID:20543849
- HCM1: repressible, homozygous diploid, large-scale survey, under repressive conditions PMID:34764269
- HCR1: repressible, homozygous diploid, large-scale survey, under repressive conditions PMID:34764269
- HDA1: repressible, homozygous diploid, large-scale survey, under repressive conditions PMID:34764269
- HET1: null, homozygous diploid, systematic mutation set, liquid synthetic complete medium PMID:20543849
- HEX1: null, homozygous diploid, systematic mutation set, liquid synthetic complete medium PMID:20543849
